# regulation of programmed necrotic cell death

Organism: Sus scrofa
Source: Gene Ontology annotations
Aspect: biological process
Evidence codes: IEA electronic annotation

Any process that modulates the frequency, rate or extent of programmed necrotic cell death.

Genes annotated directly (1):
- ASAH1 (N-acylsphingosine amidohydrolase 1): involved in, IEA

Further genes annotated to more specific terms (16):
- SLC25A4 (solute carrier family 25 member 4)
- BIRC2 (baculoviral IAP repeat containing 2)
- ADPRS (ADP-ribosylserine hydrolase)
- NUPR1 (nuclear protein 1, transcriptional regulator)
- SPATA2 (spermatogenesis associated 2)
- PELI1 (pellino E3 ubiquitin protein ligase 1)
- RIPK3 (receptor interacting serine/threonine kinase 3)
- MUTYH (mutY DNA glycosylase)
- CFLAR (CASP8 and FADD like apoptosis regulator)
- RIPK1 (receptor interacting serine/threonine kinase 1)
- BOK (BCL2 family apoptosis regulator BOK)
- LOC100622590 (putative inhibitor of apoptosis)
- CASP8 (caspase 8)
- CYLD (CYLD lysine 63 deubiquitinase)
- ZBP1 (Z-DNA binding protein 1)
- CASP6 (caspase 6)

Identifier: GO:0062098
Parent terms: is a regulation of programmed cell death
Regulates: regulates programmed necrotic cell death
Child terms with annotated genes: regulation of necroptotic process (15); negative regulation of programmed necrotic cell death (10); positive regulation of programmed necrotic cell death (4)
